Organism: Homo sapiens
Source: miEAA, NPInter precursor

microRNAs (2):
hsa-mir-29c, hsa-mir-150

microRNA set: RP11-1100L3.8
